Abnormal Vocalization (MP:0001529)
Mus musculus, Enrichr library KOMP2 Mouse Phenotypes 2022

Set type: genes associated with a phenotype
Resource: https://www.mousephenotype.org/

Genes (98):
- Aars2 (alanyl-tRNA synthetase 2, mitochondrial)
- Acap2 (ArfGAP with coiled-coil, ankyrin repeat and PH domains 2)
- Acot12 (acyl-CoA thioesterase 12)
- Adh5 (alcohol dehydrogenase 5 (class III), chi polypeptide)
- Ankrd52 (ankyrin repeat domain 52)
- Ap2a1 (adaptor-related protein complex 2, alpha 1 subunit)
- Appbp2 (amyloid beta precursor protein binding protein 2)
- Arhgap21 (Rho GTPase activating protein 21)
- Atp7a (ATPase, copper transporting, alpha polypeptide)
- Atxn7l3 (ataxin 7-like 3)
- B4galnt3 (beta-1,4-N-acetyl-galactosaminyl transferase 3)
- Brd7 (bromodomain containing 7)
- Cabp2 (calcium binding protein 2)
- Ccdc170 (coiled-coil domain containing 170)
- Cdc23 (CDC23 cell division cycle 23)
- Cep95 (centrosomal protein 95)
- Cgref1 (cell growth regulator with EF hand domain 1)
- Cldn3 (claudin 3)
- Coq3 (coenzyme Q3 methyltransferase)
- Cyp17a1 (cytochrome P450, family 17, subfamily a, polypeptide 1)
- Dhx38 (DEAH-box helicase 38)
- Dnajb2 (DnaJ heat shock protein family (Hsp40) member B2)
- Dnase1l2 (deoxyribonuclease 1-like 2)
- Dync1h1 (dynein cytoplasmic 1 heavy chain 1)
- Ecpas (Ecm29 proteasome adaptor and scaffold)
- Efna1 (ephrin A1)
- Eif4g1 (eukaryotic translation initiation factor 4, gamma 1)
- Emc10 (ER membrane protein complex subunit 10)
- Emilin2 (elastin microfibril interfacer 2)
- Eps15l1 (EGFR pathway substrate 15-like 1)
- Fam24b (family with sequence similarity 24 member B)
- Fbp2 (fructose bisphosphatase 2)
- Fbxo11 (F-box protein 11)
- Fbxo21 (F-box protein 21)
- Frmd6 (FERM domain containing 6)
- Gfpt2 (glutamine fructose-6-phosphate transaminase 2)
- Gnb1l (guanine nucleotide binding protein (G protein), beta polypeptide 1-like)
- Hnrnph2 (heterogeneous nuclear ribonucleoprotein H2)
- Hspb9 (heat shock protein family B (small) member 9)
- Hspd1 (heat shock protein 1 (chaperonin))
- Ier3ip1 (immediate early response 3 interacting protein 1)
- Inhbb (inhibin beta-B)
- Ino80 (INO80 complex subunit)
- Ints3 (integrator complex subunit 3)
- Ints7 (integrator complex subunit 7)
- Kcnv1 (potassium channel, subfamily V, member 1)
- Klhl5 (kelch-like 5)
- Klkb1 (kallikrein B, plasma 1)
- Krt25 (keratin 25)
- Lmod3 (leiomodin 3 (fetal))
- Bap1 (Brca1 associated protein 1)
- Mak16 (MAK16 homolog)
- Mcam (melanoma cell adhesion molecule)
- Mier1 (MEIR1 treanscription regulator)
- Mprip (myosin phosphatase Rho interacting protein)
- Mypn (myopalladin)
- Mysm1 (myb-like, SWIRM and MPN domains 1)
- Nup153 (nucleoporin 153)
- Otogl (otogelin-like)
- Pgm1 (phosphoglucomutase 1)
- Pkmyt1 (protein kinase, membrane associated tyrosine/threonine 1)
- Plcb2 (phospholipase C, beta 2)
- Pmpca (peptidase (mitochondrial processing) alpha)
- Popdc1 (popeye domain cAMP effector 1)
- Ppfia1 (protein tyrosine phosphatase, receptor type, f polypeptide (PTPRF), interacting protein (liprin), alpha 1)
- Ppfia3 (protein tyrosine phosphatase, receptor type, f polypeptide (PTPRF), interacting protein (liprin), alpha 3)
- Ppfibp2 (PTPRF interacting protein, binding protein 2 (liprin beta 2))
- Ppp2r5d (protein phosphatase 2, regulatory subunit B', delta)
- Ppp6c (protein phosphatase 6, catalytic subunit)
- Prrc2c (proline-rich coiled-coil 2C)
- Prss56 (serine protease 56)
- Ptchd1 (patched domain containing 1)
- Ralgps1 (Ral GEF with PH domain and SH3 binding motif 1)
- Relch (RAB11 binding and LisH domain, coiled-coil and HEAT repeat containing)
- Rnf144b (ring finger protein 144B)
- Rnf214 (ring finger protein 214)
- Samd11 (sterile alpha motif domain containing 11)
- Sccpdh (saccharopine dehydrogenase (putative))
- Setbp1 (SET binding protein 1)
- Sf3b3 (splicing factor 3b, subunit 3)
- Slc20a2 (solute carrier family 20, member 2)
- Slc39a10 (solute carrier family 39 (zinc transporter), member 10)
- Slc47a1 (solute carrier family 47, member 1)
- Sox14 (SRY (sex determining region Y)-box 14)
- Stk35 (serine/threonine kinase 35)
- Synm (synemin, intermediate filament protein)
- Taok3 (TAO kinase 3)
- Tfrc (transferrin receptor)
- Tmem256 (transmembrane protein 256)
- Tmie (transmembrane inner ear)
- Tomm20 (translocase of outer mitochondrial membrane 20)
- Tpcn2 (two pore segment channel 2)
- Trabd2b (TraB domain containing 2B)
- Trank1 (tetratricopeptide repeat and ankyrin repeat containing 1)
- Trim15 (tripartite motif-containing 15)
- Tspan11 (tetraspanin 11)
- Ube2i (ubiquitin-conjugating enzyme E2I)
- Utp20 (UTP20 small subunit processome component)
